Organism: Homo sapiens
Source: Enrichr library Rare Diseases AutoRIF ARCHS4 Predictions
Set type: genes associated with a disease
Resource: https://amp.pharm.mssm.edu/geneshot/

Genes (200):
A2M, ABL1, ACIN1, ACTN1, ACTN4, ADAM9, ADCY6, ADGRA2, AGT, AHSG, AKT1, ANGPTL2, ANKRD52, ANTXR1, AP3D1, APP, ARFGAP1, ARHGAP35, ARHGEF17, ATP2A2, ATRN, BAG6, BCAR1, BLTP2, BPNT2,
BSG, C3, C4A, C4B, CALR, CALU, CANX, CDC42BPB, CDC42EP1, CENPB, CERS2, CHPF, CHPF2, CKAP4, CLIC4, CLUH, CNOT12, COL12A1, COL16A1, COL18A1, COL27A1, COL5A1, COL5A2, COL6A1, COL6A2,
COL6A3, COPG1, CREB3L2, CRTAP, CTHRC1, CTNNA1, CTNND1, CYP11A1, DAG1, DDB1, DDR2, DVL3, EFEMP2, EIF4G1, EMILIN1, EPB41L2, ERF, EVC, EXT1, F2, FGFRL1, FKBP10, FKBP9, FN1, FNDC3B,
FSTL1, GALNT2, GANAB, GBF1, GCN1, GLUD1, GPC1, GPR107, GTF3C1, HDLBP, HEG1, HUWE1, HYOU1, INPPL1, INTS1, ITGB1, ITGB5, ITIH2, KDELR2, KIF1C, KIRREL1, LAMB1, LAMB2, LAMC1, LAMP1,
LGALS3BP, LMNA, LRP1, LRP5, LRRC59, LZTS2, MAP4, MFGE8, MLEC, MMP14, MMP15, MOGS, MRC2, MXRA8, MYO1B, MYO1C, MYOF, NACC1, NAGLU, NDST1, NFE2L1, NIBAN2, NID1, NOMO1, NOMO2,
NOMO3, NOP9, NR5A1, NUCB1, OBSL1, OSMR, P4HB, PALM2AKAP2, PARVA, PCOLCE, PDGFRB, PDIA4, PDIA6, PKM, PLOD1, PLOD3, PLXNB2, POFUT1, POFUT2, PRKCSH, PRRC2A, PTK7, PTPRK, PXDC1, RAB11FIP5,
RAD23B, RHBDF1, RRBP1, RUSF1, SCARB1, SCARF2, SDF4, SEC61A1, SELENON, SERPINA5, SERPINF2, SERPINH1, SH3BP4, SH3PXD2A, SH3PXD2B, SHB, SHC1, SLC12A4, SLC39A14, SLC39A7, SLC4A2, SMG5, SND1, SNX33, SPARC,
SPTBN1, STAR, SUPT6H, SURF4, SYDE1, TAOK2, TBX3, TEAD1, TIMP2, TM9SF4, TMEM214, TMEM63B, TNS3, TPM4, TRAM2, TRIO, TSPAN9, TTYH3, UBFD1, UBR4, VASN, WWC2, YAP1, ZC3H7B, ZDHHC5

Gene set: Bowing of long bones congenital
